# LINC01205

Organism: Homo sapiens
Source: Enrichr library lncHUB lncRNA Co-Expression
Set type: genes whose expression correlates most with the named gene across public RNA-seq samples
Resource: https://amp.pharm.mssm.edu/lnchub/

Genes (100):
CECR2, TNFRSF8, POU5F1, ZFP42, FRAT2, ARGFX, KLF18, ZNF534, VRTN, PRDM14, HUS1, HOXB1, ARID3B, DPPA2, ZNF296, ZIC3, MRS2, VENTX, GDF3, TERF1, ZNF723, DCAF4, SPSB2, ZNF99, WNT8A,
L1TD1, ZNF600, MKRN1, ERCC6L, TET1, CDC25A, BEND3, ZFP57, WDHD1, RBMXL2, TRIM71, KHDC3L, UTF1, HYAL4, POU5F1B, ZNF716, USP28, NODAL, ZNF728, ZYG11A, ZNF676, KLF17, PIF1, DPPA4, OOEP,
DPPA3, SERPINB9, TBPL2, NR6A1, MYBL2, HESX1, NANOG, DNMT3B, CRIPTO, ZNF729, ATAD3B, ZNF578, VSIG10, TRIM75, ZSCAN2, FBXO36, KLRG2, DNMT3L, NLRP7, GJA10, NANOGP8, JARID2, KHDC1L, HDGFL1, TRIM60,
MSH6, PHC1, AEN, LIN28B, TEAD4, DPPA5, ZSCAN10, IGF2BP1, DDX43, DND1, SHPK, MSH2, ORC1, SLC7A3, LIN28A, C19orf85, ZNF492, HELLS, TRIML2, TLE7, SALL4, TPTE, TPRX1, PRR23B, NLRP2
